Phenotype: decreased skeletal muscle fiber diameter
Species: Rattus norvegicus
Database: Rat Genome Database, Mammalian Phenotype annotations
Description: decreased width of the cross-sectional distance that extends from one lateral edge of a skeletal muscle fiber, through its center and to the opposite lateral edge
Identifier: MP:0009402
Synonyms: decreased skeletal muscle fibre diameter; reduced skeletal muscle fiber diameter; reduced skeletal muscle fibre diameter
Parent terms: is a decreased skeletal muscle fiber size

Genes whose perturbation gives this phenotype (1):
- Dmd (dystrophin): PMID:25310701; PMID:25005781
